Organism: Saccharomyces cerevisiae S288C
Source: Gene Ontology annotations
Aspect: cellular component
Evidence codes: IBA biological aspect of ancestor; IEA electronic annotation; IPI physical interaction; ISS sequence or structural similarity; NAS non-traceable author statement

Genes annotated directly (4):
- DYN1: part of, NAS PMID:23761070; IPI with PAC11 PMID:9658168; IBA; IEA
- DYN2: part of, IPI with PAC11 PMID:21633107; NAS PMID:23761070; IBA
- DYN3: part of, IPI with DYN1 PMID:15642746; NAS PMID:23761070
- PAC11: part of, NAS PMID:23761070; IPI with DYN1 PMID:9658168; IBA; ISS PMID:9201714

GO term: cytoplasmic dynein complex
Any dynein complex with a homodimeric dynein heavy chain core that catalyzes movement along a microtubule. Cytoplasmic dynein complexes participate in many cytoplasmic transport activities in eukaryotes, such as mRNA localization, intermediate filament transport, nuclear envelope breakdown, apoptosis, transport of centrosomal proteins, mitotic spindle assembly, virus transport, kinetochore functions, and movement of signaling and spindle checkpoint proteins. Some complexes participate in intraflagellar transport. Subunits associated with the dynein heavy chain mediate association between dynein heavy chain and cargoes, and may include light chains and light intermediate chains.
Identifier: GO:0005868
Parent terms: is a dynein complex
